Organism: Homo sapiens
Source: Harmonizome dataset JASPAR Predicted Human Transcription Factor Targets 2025
Set type: transcription factor
Association: target gene-transcription factor associations predicted using known transcription factor binding site motifs
Measurement: association by computational motif search

Genes (2500):
H3C7 H4C15 TFDP1 SLC39A13-AS1 CT45A8 PRR20E MPZ IGSF9 PPIAL4E ZNF284 KRTAP10-11 H2BC4 RGS18 OPN4 FAM236C SELENOP H2AC11 ZBED1 DHRSX CT45A7 IL3RA VPS37C FNTA RAB33B MAMDC2
DMTF1 TKTL1 TRIM6-TRIM34 DESI2 HRNR OSBP2 H2AL3 FGD3 UNC5CL GPR132 KRTAP5-11 ORM2 CT45A10 PDPK1 TAAR2 PFN4 NCOA3 GIMAP2 BTRC NAIP PPIAL4C CCDC152 FFAR3 EXTL1 COPS3
SERPINA9 GANC TEX28 SNU13 GZMH IFI44 RGL4 CASP9 SLC25A2 HMOX1 KRTAP10-7 RIPK3 GNE TMC2 FMO4 ZNF132 ATIC SREK1 GKN1 NR2E3 CHGA NCAPH UGT1A7 ZNF212 ZNG1F
NUTM2G PIAS2 CST9L CFH MAP1LC3C ATXN7 GPHRA SPPL2B LSM7 GMNN CHURC1-FNTB RBM14-RBM4 MYOZ2 LGALS3 CAPN8 ASAH1 DBN1 ADH1B TMPRSS4 LRRC17 BCAT2 ZNF317 IFNL2 CLDN14 ARL17B
TBR1 UBE2Z KLHL36 ZNF213 INSYN2B TLDC2 RNF141 FCGBP SPDYE8 SLC40A1 ORM1 MOGAT1 SRRM1 CLDN22 SLFN12L GLRX5 TSPAN32 TARP RIOK3 G3BP1 SCN2B TEX11 OTOA MLLT11 SOD1
BBOX1 RAB43 TTC14 LCE3E FKBPL PHETA2 HOOK2 ZKSCAN2 SGK3 PPIAL4A ITGAM HTR1A TRIM59 NIBAN2 OR5M3 CYP2F1 OPN1MW3 SYS1 AP1M1 ZDHHC22 DDI2 FUT3 OR2T2 CDH11 SPAM1
SMIM3 ERBB3 SH3YL1 TRIM49D2 RAP1B CPA4 CAV3 POLR2H TNP1 OR51F2 EML6 PPY GRAP2 SWI5 KRT15 BNIP1 FAM25G CCDC39 SOCS4 ETV3L DCBLD1 FAF1 DNAJC16 GK2 OR51T1
KISS1 UTP14C DNAJC5 RSL24D1 HECA SCN1A ANKRD29 CHUK AZGP1 GRID2 SLC15A5 GNAI2 TOX4 NCF2 NSG1 ZNF695 NGEF GAD1 ZFX SPANXA2 TRIM39-RPP21 SYNPR DYNLT5 PLRG1 NEBL
DDX11 ALKBH6 UGT1A9 PRPF38B CNIH4 BTNL2 KRTAP10-10 SCML1 TBC1D3I PRORP SCD OR6K6 COG3 UPK1B TACR2 KRT20 CES5A NDUFA9 AKAP3 AGER MRPL42 CNKSR3 EXOSC9 BRF2 PSMA7
CLRN2 GSX2 TSPO2 POLR1A CDC42SE2 SPATA17 VMO1 PITRM1 COL5A2 MRPL24 LILRA1 PPT1 TRIM75 TRIM42 LDAF1 EIF4A2 LRRC69 L3MBTL2 CSMD3 MICB ZNF224 PLAC1 PLET1 LRRC4C HNF1A
OR4C45 SPACA7 CLNS1A MRC1 CYCS ALG10B CLN8 PRAMEF6 DSPP TBC1D31 PSG8 GSTA2 DCSTAMP PLK3 HPX APOL2 GPR151 FBXW12 GOLGA8R GOLGA8O TBCA KRTAP5-7 ZNF544 PCDHA6 ACTN4
SLC6A4 PPIH KLK6 HBP1 ZNF761 PLA2G12B CLDN24 CDC7 CYTIP CXXC5 ZNF518B LEAP2 SMIM10L1 ARSI CD40LG OR2H1 OR11A1 BLOC1S2 THSD7A STX7 GHRH PHYHD1 ZNF275 PLPP6 PM20D1
CFAP144 FAH CCNG2 DDX59 ACR NR1I3 PTGIR MPP2 NPIPA2 ZNF98 CD70 MAP4K4 FAM9B AKT1S1 BANP CLDN5 HNRNPCL4 BAK1 TTC33 ADGRE2 GIMAP4 MOCS2 CEACAM5 GPX6 IKBKB
CORO7-PAM16 TMEM272 STEAP2 GSTT2 ZNF559 GFRA2 FOXJ2 THOC6 SLFN12 POU6F2 HSBP1 SLC35G6 GUCY2F GALNTL6 SEC14L3 LNCOG SPDYE14 ZBTB40 GLCCI1 GZMA MRPL13 TAF11L9 TAF11L7 TAF11L10 TAF11L8
EIF5AL1 C1QTNF1 SPRR3 UBR1 SLC7A11 PRAMEF10 RNF8 NLRP2B CHMP6 BET1 HEXB DEFB103B APOL3 ZNF613 ARHGAP9 PKP3 MRPL37 F5 DNAAF3 MKNK1 MOB3C IL27RA BRIP1 NOL6 MRLN
PIKFYVE CMA1 OPLAH LILRA6 FGF13 TEX36 SPINT1 LAMA4 PAFAH1B3 ZNF366 ACADVL HOXC13 NMT1 LDB2 TANK DHRS12 MTHFD1 KLHL6 CARD9 TMSB15C RAET1G HPDL LHFPL7 IKBKG MSMB
TTLL3 GPNMB CYSRT1 NENF TMEM87B OSBPL6 CLEC4G POU2F3 AP3B1 MICALL1 SPATA9 FBLL1 CRIPT CA14 SFI1 FAM236B SMC5 RFC5 RAD23B KLHL38 APOA1 IL5 SSTR1 NATD1 FAM47A
FAM184B ID4 VWA3A PLSCR2 KCNQ4 AKAP6 BABAM1 FPGT-TNNI3K ZNF23 IRF2-DT SCUBE2 H2BC15 CLCF1 CIB4 CCDC185 FAN1 SMTNL2 MUSK SLITRK4 SNCAIP ZNF454 SLC15A2 NOAZFP CCDC9B ZBTB38
GPR137 PLIN4 ADAP1 MEGF10 GAS2L3 CTSZ NSF GLYATL1B PRND SUN5 DNAJC21 OR8D2 RGS9BP BATF3 FAM234B ABCB4 PSMC1 HNRNPCL1 MYOF DAPP1 SPNS1 KCTD11 NPEPPS EXOC6 NUP160
RBM33-DT ERICH5 RLIG1 OR14I1 SEC62 ANAPC15 ZNF671 SLC9B2 MYH14 HMHB1 MAGEA1 PRAMEF26 SPINDOC RPS6KA6 SP8 RXFP1 TBC1D8B PRDM4 BTNL8 GPR27 TCF7L2 FOXD4L4 FOXD4L3 GALNT15 OR51D1
ZNF439 EPHX2 IFI16 TMEM208 PBOV1 SELENOV MROH9 ARAF FLNC ZC3H11C TM4SF1 VCPIP1 OR3A1 MBD3L4 CHCHD4 TMEM43 BPGM TACC2 FGFR4 PANX3 PSG5 KIFBP NCKAP5 SPANXN2 SLC25A38
PPIL4 CDC16 AKR7L SCX PRKAR1B REPIN1 GJA9 LHFPL5 PPP1R15A ALDH3A2 EXD2 RIMBP2 PCDHA5 ZNF823 OAS3 FER MLH1 FABP2 OR1A1 GUF1 CDYL NFKB1 OR2T4 CATSPER4 NUTM2D
RCBTB1 WFDC12 ZNF157 GPR45 SRSF3 RBM22 CALU CYP1B1 YTHDC2 SEC22A DNAH6 ABCB5 FBN2 SLC45A1 MYOC OR51B6 AKT1 PALMD VSIG2 GSG1 VIL1 GAPDHS CAPZA2 CIMIP2A C1D
BTN3A3 INPP4A WFDC1 PARP2 GJB4 GNB2 PEX26 CFHR4 SRR MROH5 TRPC4 ROPN1B SH2D4B CROCC IZUMO2 FKRP ERC2 GCNT1 OR52J3 SGMS2 SNRPG ABHD17C FGL1 USP39 RANBP6
MRGPRX1 MTHFD2L KCNIP1 MYADML2 LRRK1 IL17B RPS27A NR2F1 OR52M1 SYMPK HRH2 CDK14 EML2 HOMER2 MEFV HERPUD2 ZNF845 NUDT19 AMACR THOC7 MMP12 LRRC39 AZIN1 ZNF256 MRPL43
STAP1 CEMIP2 CSDE1 PACS2 ERVV-2 EPPIN-WFDC6 CRCP CRBN SPOCK1 SNX24 VPS72 PLPPR2 NPY4R2 GLRB PCDHGB1 TMEM9 SMIM31 HOXB7 DERL1 SCGB1A1 MRPL48 RDH12 LRRC15 SGIP1 IQCF5
PODXL2 RAB28 ZNF705G DHPS SMU1 NICN1 MYH16 PVALB CT45A5 ZIK1 OBP2A CTSS GALNT14 CYP4A11 KLB WDR24 NEIL2 ALKBH4 LRWD1 PXMP2 PITPNC1 RBP4 NPRL3 ACSBG1 CR1
MOGAT2 SLC25A52 RAD9B VPS29 CRIPTO3 PLAC8 ZMYND8 CBY3 PRNP DACT1 TSPEAR GDF3 KRT80 TAS2R8 CLEC1B PLA2G4A PRSS51 CCDC85A ARL5C KEL KIAA2012 NDUFB8 PPFIBP2 GAL3ST3 CCDC160
BRMS1L FSHB PADI3 COX7C HHIPL1 HSD17B3 SLC18A3 MARCHF9 LPCAT2 SH2B3 TPSB2 CHRNB1 CCM2 IL4 DNAAF10 NAPEPLD CLEC3A CLK4 MICA RAB2B TEX10 GKN2 GSTA1 PTMA IL36R
NAT8 UHRF1 ABCC8 CDY1 LCN6 RUNDC3B IL33 CCL5 OR5B3 TSHR EIF2D SERPINB10 MIPEP RHOXF1 MUC20 SH3TC1 GLIPR1L1 CD163L1 ITM2C SCAI PXDNL ABCG1 STEAP1B DEFB129 SPATA2
SERINC2 ANKRD44 SLC25A27 CYP39A1 ACOT6 NFKBIZ PYDC1 SMIM39 OR2B11 DUSP28 ENTHD1 TEX13D MRPL30 HSD11B1 PLEKHH2 LIPC DYTN POC1B-GALNT4 PIRT UGT1A10 TEX13B ARRDC3 RBM15 TMPRSS11A ZNF385C
CEP112 SLC6A16 VAMP7 PEPD OVOL3 NOX5 SOD3 COL14A1 TAS2R14 ZNF713 RWDD1 HDAC3 TP53I3 ITIH2 TXNDC2 GNG11 MRO OR10J4 EQTN PRP4K CD82 ZRANB1 KLRC3 HERC3 SLC47A2
SLC25A21 PDCD1LG2 ZNF28 ZNF676 CUL1 RASSF3 RNF144A UQCRB SORD CHRM2 ARRDC5 ARHGEF2 ZNF514 ZNF2 ZNF428 SLC2A2 INSL5 MCM8 CYP2E1 EGF PRPS1L1 SMARCAD1 RAMP3 DPEP3 ATP11C
HEMGN OR5H6 IL23R IFITM1 TACR1 KRT26 ARF6 RNASE1 PNISR CLEC5A OR13H1 PDE12 OR2M2 MYO1G SLC27A1 SLC22A9 OLFML2A CYB5R1 ZNF80 VSNL1 TAS2R38 OR4Q2 SMAD1 TXLNG PLAC8L1
SPEF1 ECT2 YIPF4 ALPP SLFN11 LMBRD1 GPRIN1 SLC39A11 CNOT6 PTGDR2 SLITRK5 HMCN1 RAD9A CIC KCNJ13 SMIM29 SLN DYNC1I1 TMEM63B HERC6 IVL ACOT4 ZNF69 CYP2J2 THOC5
SNRPE SEMA5B DISC1 TXLNA PTGES3L SVOP KIF2A LYZL2 UHMK1 SLC2A8 P4HTM SMIM10L2B OR8B12 CCL28 ODF4 ZNF559-ZNF177 FANCB SCAND3 ZNF444 RPUSD3 PATE4 PLAAT2 NPNT ZNF354A DAOA
SLC7A14 KPLCE PMEL RASD2 GBP1 LXN FSCN2 GPIHBP1 PTPN4 MYOM1 FTCD MIER3 OR52W1 GPAA1 IKZF3 CBFA2T3 OSBPL3 GM2A FLACC1 OR51F1 NT5C1B-RDH14 OR2J1 PPP3CA TNS2 DDI1
OR5H15 ARB2A CREB3L4 PRKD2 RBBP5 MST1R STOX1 GOLGA6L10 PDCD6IP DTX1 IBSP HAVCR1 USP40 SCGB2A1 MT1B DPT DLK2 NFIL3 PRSS58 FIBIN XAB2 CENPS-CORT NEU4 SGO1 PDHX
THBS1 UBD DNAJB6 SPRED1 CD244 MBNL2 ADCK1 ZBTB14 PRKDC MCM4 GPBAR1 AACS SCAMP4 ZNF44 KRT25 ACD STK36 RNF25 PRSS23 TCEAL7 MOB2 RYR1 TCP11X1 WIPF3 DKK3
OR5H1 CCDC192 UNC13A LRRC9 ADIPOQ SCGB1D4 FAM90A13 SRRM3 ARL9 FMR1NB RDH8 TRIM28 GRAMD1A PITX3 TRIM51 OR4C13 CARHSP1 CCDC50 ST3GAL6 MRPS10 APBA2 ART3 OR10H5 GRIA1 SAP30
GTF2IRD2B EDA HIP1R MAG SACK1E TMC3 SERPING1 ORAI2 PCNX4 PARP11 MYBL2 NFILZ SCGB1C2 UGT1A8 RRAS2 FOXB2 SLITRK3 ACSBG2 OR1K1 OR4X2 GMCL2 KISS1R MVB12A BST2 LIMK1
SPDYE18 TAC4 OR2F1 RPH3A PPIAL4D PPIAL4G PPIAL4H SPATA12 RIMS3 MAP1LC3A LDLR BOLA2B SMAP2 DOP1B DIDO1 YIPF1 LALBA SLC19A3 POP7 MAFF DHX15 VPS54 GRPEL2 OR7G2 IL9R
CTAG1A PUF60 SLC1A3 RSPH14 STK17B NKX1-2 PLA2G4D DGKD MRRF IQCK CRISP1 STYK1 OR4D6 ZNF519 ATP1A4 FBLN5 TLR4 PADI6 GJD3 GSDMC IP6K3 CEACAM6 CEACAM19 AKR1C8 DEFB103A
CEP63 FICD SMIM40 LCE2B PMPCB GJB3 ACTR3 CAPN6 UBXN10 GRM4 CXCL13 GMPPA RAB21 DGAT2 CD48 CTCF ST8SIA1 SLC22A1 PABPC1L2B VPS33A MPG TCEAL4 IGSF22 ANXA3 PNLIPRP1
IGFBP6 TSNAX-DT GPR171 FLNA GPX3 AKAP17A ZNF83 RNF215 MYC GDNF BEX5 TREH TRMU DDX5 TMEM39A SERPINA2 KCNK2 SLC9A1 VLDLR MRPL4 MYZAP TNNI1 GRK3 TMEM258 FEN1
HSPB1 RASL10A CC2D2A UPK3B NCF1 KANSL1 RPLP0 RASSF10 STXBP1 GHSR COX6A1 OR4C3 CDC42 FTL GNAT1 AP4M1 TCF12 RNF128 LILRA2 GBA3 PLEKHA6 AREG CSF3R WHR1 MEAK7
VMA21 PGLYRP4 ZNF547 ASMT KPNA5 CRLF2 SEMA6B TAS1R1 RCN1 PRSS36 ZXDB RFPL2 ACCS NPC1L1 RNF148 UNC13B P2RY14 CASTOR1 OR1D2 ACOD1 MMP1 STAM2 ARHGAP26 ZNF562 OR1B1
LGI1 ZNF844 GTF3C3 PRR19 NFYC RPL26L1 CAMSAP3 CPEB4 GDAP1L1 ESR2 TMEM260 GPR119 ZNF728 DEUP1 C1R PTPRA PHEX GCHFR DUS2 GPRC5B RESP18 LRRFIP2 IL12RB2 COL3A1 OR4C15
PPARD ZBTB26 PRAMEF4 SNX19 MIA3 ANKS3 DNAAF8 KIR2DS2 FBXO5 EXOC7 CD99 MYH15 TMED7 PPID P2RY8 TGM1 NFRKB TTC34 TMEM125 ESRRG ADIG TSEN15 IQCF3 ZBTB42 PPP4R4
TJAP1 PCDHA12 RAPGEF3 ALDH8A1 GPAT2 WTIP PCDHA7 LMOD1 GIPC1 CTSD RCC1 GYS2 PLCL2 ZBTB22 TGFB2 PLS3 OR8G1 YWHAE FURIN TRAPPC2L HMGN3 DNA2 MATN3 PLA2G2A CCL22
ESYT3 CDH20 FDCSP CSE1L ACACB CCDC80 HMGA1 VSIG10L MIOS ZFP42 GPT2 TAAR6 HERC4 SVEP1 FCGR2B SERPINE1 ANHX SLC30A9 TMEM117 ENAM SPATC1 RPTN FTSJ1 TMIGD3 TEDDM1
TREML1 TMBIM4 SP100 FHIP2B PTH1R C5AR1 CPNE8 SLC17A1 AKR1C3 TPM3 SULF1 TMEM87A DEFB105A DEFB113 LYSMD1 SUPT5H RPS16 ANKRD1 TRAF1 SLPI CLPSL1 CLPTM1L PGAM2 NDUFAB1 HOXB3
SLC52A3 ODF2 SOAT1 CFAP97D2 UTP3 CEACAM4 BEST1 MKRN2OS ZFAND6 BZW2 POFUT3 NDE1 MARF1 NDUFV2 KLHL15 RASAL2 WNT5A JADE2 COX6B2 PTPRB LINC02268 KRTAP27-1 TRIM15 ITGAE ZNF587
FASN HEPHL1 BANF2 MCF2L TRMT9B CLIC4 RPAP1 CNTN4 KLHL28 MX2 ESR1 NOTUM MAT2A TGM2 DYNC1I2 OR13C2 DAPK1 DLAT LECT2 AMY1C AMY1A SSX4B WFDC6 RNASEK CGGBP1
SLAMF8 RNF144B MAST2 IFI44L PCDHA11 FNDC7 OR5K2 FREM1 ITGAD SPX CRTAP SLC16A1 CELA2A PICALM MRPL58 SYK PPP1R27 GPAM SPAG5 IGF2R NUDT7 AKAP11 WNT1 OR13C9 CYP27B1
CORO1C PPP1R1B RACK1 SH2D3C WNT2 CD38 KRTAP22-1 OR4N5 AKR1C1 ASCC3 RMDN2 ZNF114 KIAA1143 HELQ KCNK18 MS4A4A SPATA31D1 SPANXN3 GPR61 OR52L1 PLG RAD21L1 UBE2QL1 SPMAP2 ZNF396
CYP2U1 RTN4R CALM1 GZMB GPD2 LCE3D FOXD4L1 ZNF30 MTFR2 SACK1A CEP85L CLEC18A CLEC18C OR2AK2 SEC16B OCA2 CDSN CMPK1 OR6J1 FGF11 EPM2AIP1 SFXN1 PTH2R CCN2 ARPP21
CYP2W1 DPEP2NB DAZL NDUFAF3 MS4A6E CCL1 GPR34 SPRYD3 SMYD1 ITGA1 PELO COL16A1 ETV1 FRY PECAM1 HEBP1 FAM114A2 MFAP3 LMNB2 DNAJA1 APTX FFAR2 F2R ZNF548 ATRIP
LSM6 TMEM176A OOSP4B ARL5A KRT18 SLC35A2 PAFAH2 BRK1 LY86 PHGDH SCYGR5 RAB40A APOF GPR21 MIIP OR5AS1 URB1 RPS6KA4 TMEM198 HNRNPK EIF3J OR8J3 ESRRB MED28 CRIP3
RAPGEFL1 DEFB107B CORIN BARHL1 ECHDC3 EMB TBC1D3G DUT-AS1 RNF31 GEMIN7 FLRT3 IL34 COMMD3-BMI1 SLC16A6 NDNF SAXO6 SPACA4 PPIAP39 PPP2R3C FRMD4A MAFK PAX4 MPV17 NAB1 ANKRD36B
DPP7 NUTM2B NUTM2A RPL3 FAM124B NDUFAF4 PCK2 DPY19L4 WBP2NL ASPA GRIN2B CDC73 GPR6 HEATR9 PKD2L1 ZNF624 PMFBP1 TOR2A ABHD10 TMEM255A DAZAP2 TANC2 SOSTDC1 OR5AK2 C2CD2L
TEK CARD16 KBTBD6 BBC3 URB2 ANKRD18B FAM204A LRRC55 BDKRB1 PSPN TBC1D21 TAS2R4 SPACA3 ATP6AP2 PBX4 MYLK4 FUBP1 DNAJB4 CLCA2 ZNF623 CD200 USP6 NDUFV1 BAX SRSF11
LRRC40 PGLYRP1 TXNL1 WDR7 GOLGA6A LTN1 PPP1R9A SLC38A1 MATN4 RNASEH2A CLN5 RAB11A BSG TMEM178A SFTPA1 ZWILCH OR10D3 GART SON AKR1A1 CASP6 CLEC6A RRP1B DAW1 DMWD
IL22RA2 CLCN7 COPS7B DAPL1 GALNT18 SPINK5 CD3D CLEC12B CCDC134 CT55 INCA1 AKAP14 GIGYF2 AAK1 ABCD4 SP140L BSND CPB1 TTC24 CLCN3 ZBTB3 UBC YIPF3 GPR137B CGB8
CGB3 OR4C6 ERLN TTPAL VIRMA GPATCH2 CNPY2 CFAP300 PCDHGB4 KCNJ15 ADGRL2 SH2D1B LSMEM1 GOLGA8K GOLGA8G EPPIN OR5V1 ASZ1 F11R TAF1B GPRC6A TAX1BP1 HSPA1A HSPA1L ZNF285
CNNM3 OR9A4 HLA-DQA1 NTSR1 ZNF365 NT5C1A DEFA6 VKORC1 TECRL SEH1L FBXL18 OR4A5 CDR2 GFAP DTNA EBF2 KRABD1 ZNF808 CCL27 ADAP2 TEFM NR1H3 ZSCAN9 TSPY2 FREM2
SPATA31D4 SPATA31D3 ZNF630 LRRC53 CLEC12A BHMT CSTL1 ARMC3 CCDC198 NAB2 CALCOCO1 DNAH1 UGT1A6 ITM2B GRWD1 UBA5 MCOLN2 BCAP29 LPAR4 TRIM10 VSTM5 CA3 CCDC157 NMD3 B3GALNT1
ENPP5 TIFAB MTDH SV2A NLRP4 STAP2 RCOR3 XRCC5 ATP10A SPRR2F INPP1 DEFB118 CSNK2B ZNF888 MBNL1 SEPTIN14 CABLES1 ADAMDEC1 SEC23B FAM168A CDPF1 DPPA2 AGTR1 HIP1 PSMG1
KIF20B HSPA13 KLHL14 IL17D INPP5J SSBP1 GALP INTS15 ZSWIM1 GPR31 TBCEL LINC02854 BPNT1 EPRS1 ATF6B CCZ1B GPR55 RIPPLY2 TUBB6 ZP4 NSD1 FLG2 SEMA3A OXLD1 SPMIP11
CBL CCDC25 SMIM42 PKIB SERINC1 MSR1 EDN1 AQP8 SPRR5 SLC23A3 SLC4A9 PROX1 OR52A5 PDE3A CBX8 KLHDC7B PKNOX2 ETFBKMT OR5D18 TOR1AIP1 THSD1 GP5 ZNF597 CSNK1A1L OTUD6A
FRMD1 MCUB CORT CEACAM8 ACTBL2 FAM13B F2RL1 EXOC5 ZNF763 ZNF813 ADAMTSL3 ADI1 INSIG2 TNFSF14 LDLRAD2 TLR7 HILPDA RAB27B NXT1 FATE1 FCGR3B CCDC194 LGALS7B RBP3 CIITA
ZNF706 ACLY ODAD4 TMEM178B MAPK8IP3 OR4F6 NANOS2 ZNF234 FGGY FDX2 NCF4 CEP78 WDR44 MMS22L SEPTIN2 KIR2DL4 LRRC30 ASH2L NMS C1QTNF8 CDHR2 LY6G6F OR5B12 P2RY4 RASGRP4
PSG3 CDH5 JMY DMGDH SAA2 OR6B3 TRAF3IP3 SCAF11 SHARPIN CTTNBP2NL SDR42E1 FBXO40 ABCC12 CLEC2A KRTAP19-8 CDK12 C1QA DENND6B HNRNPL HNRNPA1L3 TSEN2 HDAC2 CREG1 CFAP65 METTL16
SAP30BP RECQL5 SLC38A6 TRMT5 STRIP1 LDB3 MALL NHSL2 CHRNA1 SEPTIN11 DENND1B GRHL3 RBMXL3 LIPK APOC3 CD8B CD44 CDKL3 ADAM8 MTIF3 CCT4 COMMD1 C2CD4D FRRS1 TSPOAP1
POFUT2 CHID1 OR6P1 TIMM10B ARFIP2 DUSP3 DEFB114 ANXA13 RBM33 XG SHCBP1L MLXIPL OR2Z1 CCL4 PDE4B HMG20A OR8B8 SIGLEC10 MAB21L1 BAZ2A HMBOX1 INTS9 PABIR3 ARRB2 PARP14
TRIM72 EZHIP LMOD3 HSPB9 BTBD19 FER1L6 NPHP1 YLPM1 TRIP4 PCLAF SMIM11 OCRL TMTC4 CCDC43 ZHX2 HIGD1B SLC46A2 SOST TEX15 ZNF282 SLC19A1 ATG7 OR5D13 IKBKE ITGB7
SPRY3 RASAL1 SPINK4 SNRPB2 TSPAN8 MSL3 APELA NANOS1 OARD1 TANC1 S100A5 CRH SPANXA1 SPANXD NXPE4 KLHL31 URAD DEFB127 CCDC196 MGST2 DGKB OR6C75 FASTKD1 KRTAP19-1 NADSYN1
DHCR7 ADCK5 DEFB132 ERVV-1 N4BP2 LEUTX PGC DUOX2 GOLT1A A2M MCCD1 TRIQK CATSPER3 PPP1R2B VPS36 DNAJC13 ZNF354C KCNA1 ZNF471 PRAMEF2 ZNF181 ZNF701 IGFBPL1 PPP3R1 OCM
MRGPRD ZNF775 GDF2 ZNF254 ZNF726 RPS6 PDYN RPLP1 CDRT15 AIF1 MYL3 PRICKLE3 PFDN6 LYPLAL1 AP2B1 KRTAP2-2 MED12 TLR1 TLR6 MMP7 POU2AF2 GRB7 NTN3 MCMDC2 SIGLEC12
MAGEC3 PRODH MYBPH CYP1A2 SRPK2 FAHD2B THRA RHOB TSC1 PGK2 ZNF404 NT5DC3 DUSP10 OR10K1 FAM181A MTURN KIDINS220 GCSAML OTP PHAX RPL15 TET1 MITF RPP38 PRAMEF1
TMEM37 TMED2 BBS10 SRSF10 MPP3 MYL10 OR13C8 A4GALT UBAP1 PAFAH1B1 CER1 HAPLN2 DTWD1 FAM227B B3GLCT ICE1 OR14L1 TMEM242 KDM8 SIK3 DRD4 GSTM2 CETP CAP1 GLP2R
GSG1L2 CNTFR WDR83OS RAP1A SPADH WWTR1 TMEM52B TRIM61 BOK TTLL13 LRRC41 P3H4 AGXT CERS4 CAMK2A AASDHPPT RAB5B CCNG1 PNO1 HSPB8 CRISP2 NIF3L1 TMEM53 IRGC TAS2R10
PRSS2 ASB11 KBTBD2 PRH1 NECTIN4 RHOA GLMN ZNF765 GRK1 OSBPL5 SFSWAP POTEM HHLA1 ZSCAN21 TRIM21 OR2J2 TRIM16 EPDR1 LYVE1 GOLGA8B SLC5A4 TUBG2 CDY2A EVX1 SENP8
DHX29 OR2M3 MTREX THEMIS MROH7 CRY2 SLC67A1 LRP12 PAPLN CACYBP BPHL DPH2 NPM3 CXCL10 GHR RABEP1 CD1C PCDHA3 SH3TC2 SLC9A8 CFAP92 SPECC1 S100A6 PXK SPATA45
GRAPL CCDC149 USP35 KCTD21 MDGA1 PRR23D2 MLPH CBY1 SCYGR7 CAPSL RPL23A RAB34 TBC1D19 AADAC CHPT1 YIPF7 APBB1IP PLEKHM2 PTPRG KIAA0408 UCP1 USP20 AKR1C4 SMCP TGFBRAP1
DHRS7 EID2 RP1L1 NNAT NOP53 ATAD3B KLRK1 UTF1 OR5D14 TAPT1 RHOBTB3 EXT2 FLT3LG KLRC1 PLCB4 TMEM82 WDCP PLEKHG5 IDS TEKT5 WDR20 AURKAIP1 TSACC TRIM43B SPDYE11
SPDYE17 SPDYE12 SELENOK LGR6 VCF1 ZNF99 OAT PIGL PRAMEF7 ISLR2 UQCRC2 PHC1 NXF2B GIMAP5 PDCD2L ZNF892 PHYH CLEC10A ZNF696 DRD3 HSH2D CLDN25 ZNF880 HOXA10 HOXA10-HOXA9
SHBG ZNF525 SEC61A1 GLYATL3 FABP6 CYP2A13 CCL26 UGT2B4 NOM1 CRABP2 UBAP2L UTP23 ZFY ZCCHC3 MFSD1 CYP27A1 TOMM40 TMPRSS13 PKIA COL12A1 CPA5 IQCJ KLHL8 SPATA19 OR52N4
MRNIP C1QC DCX KLF7 GTF3A IQCF2 ZNF93 ATOH8 ZNF718 FSIP1 MTPN MSH6 POSTN SLC10A4 ZNF593OS NRIP3 OR2I1 ECD GP9 PPIL1 MYORG SLC30A10 RBM42 ANO5 PPP1R9B
QPRT TTF1 GNRH1 TMLHE CSRNP2 OTUB1 PSMB11 SP7 CKS2 FAM81B GP2 OR5T2 GTF2H2 DNAH8 NOX1 DLX5 PLCB1 PET100 ITPRID2 TXN2 PMS1 ORMDL1 SPMIP3 SH3BGRL CD63
SUOX SOX10 RPL7A MED22 BCAM CSPG4 DEFB123 OR4F3 RAD23A PSORS1C1 SAMD13 ASB12 PATE1 KCNA10 SNURF ATE1 PTPN12 IZUMO3 CLDN7 APOL5 ADAMTS15 KLHL20 ANO1 CXCL3 RIPPLY3
SNRPN ACTG2 EFCAB9 CLDN23 AWAT1 HOGA1 THOC3 KIAA0319 PSMD5 EMC4 UEVLD RHOC SEC14L2 RNASE3 KRT79 SLC35G2 CLEC20A P4HA2 COPB2 TMEM190 RNASE4 BLOC1S6 GSTA5 CYREN SNTB1
SPSB4 C1QTNF5 TTYH1 DNAJC2 PIR STAM CWC25 GFRA4 ADA2 MFF SETD4 TNFAIP1 IFT20 FCER1G SULT1C4 TMEM81 MED24 NIPAL1 NIPBL MID1IP1 RNF227 TBCE OR7G1 ZNF883 EXOSC3
HMGB3 G3BP2 MMADHC DUX4 SETD6 SVIP OR51S1 PI16 ZNF462 ADPRHL1 PAIP2 KMO OSGEPL1 ZNF561 OBP2B GPX2 CCNQ KRTAP1-1 ERICH4 PTPN22 CNTN1 LYZ ABRAXAS1 SPDYE5 SPDYE21
AADACL3 HSPA1B RETREG2 BNIP5 AOAH ZBED6 LGALS1 ZC3H11A CILK1 GATD3 VBP1 MAP2K4 NOXRED1 FOXB1 BAAT PDE6B METTL4 NDC80 POLG2 TRIM49B KRT8 SLCO1B1 ACTRT3 PTGES3L-AARSD1 RUNDC1
SLC4A4 DYRK3 STX2 TNFRSF1A BCL11B LNX1 JPT1 RBAK-RBAKDN PNKP PLAAT1 NFAT5 RNASE6 LACTBL1 HUNK MBOAT4 LRP1B ERI2 HOXA1 ACSM5 ESD RBMS3 EIF5A2 GNG7 SACK1C ZC2HC1C
SCYGR6 TBC1D3L SHOC1 SCYL3 TYRP1 ANKRD42 RPS15 OGFOD2 HSPA5 RRN3 GFM2 ZEB1 AMPD1 JTB ATG4D LORICRIN OR11L1 SPANXN1 FERMT2 ALDOB SPICP3 MB RELL2 HTR5A ZNF425
IFT46 SYNPO MC4R CATSPER2 CDK5RAP1 TDRD1 IRAK4 PUS7L FAM32A PIK3R6 CSTA FA2H ADPRH MTBP KDSR-DT SLA2 NCKAP1L DHRS9 CRHR2 CASP5 TOGARAM2 CLCN4 PCDH15 ZNF649 SCARA3
SDF4 NMRAL1 KRTAP21-1 SGO2 ATP13A5 SOX4 SLC39A5 PRX RPL37 NFATC3 KAT14 ZNF614 EFCAB13 RAB37 ICOS ZNF654 CLASRP LIG4 ABHD13 LRRC18 GPHN TMCO5A SERPINE3 SAMD11 MSI2
RHOF LACRT ELOA2 SLC9C1 BRD8 GPSM3 CTSB MAPK1IP1L ANKLE1 PLOD1 HROB FAR1 TECPR2 TBC1D9 CINP TICRR ACTG1 ZNF195 PRKAG3 ACSM2B EPG5 PKLR KDM4A PARD3 LAMB4

Gene list: TEAD1
TEA domain family member 1 (SV40 transcriptional enhancer factor). This gene encodes a ubiquitous transcriptional enhancer factor that is a member of the TEA/ATTS domain family. This protein directs the transactivation of a wide variety of genes and, in placental cells, also acts as a transcriptional repressor. Mutations in this gene cause Sveinsson's chorioretinal atrophy. Additional transcript variants have been described but their full-length natures have not been experimentally verified. [provided by RefSeq, May 2010] (NCBI Entrez Gene Database, 7003)
Link: https://ncbi.nlm.nih.gov/gene/7003
